# S-shaped body morphogenesis

Organism: Homo sapiens
Source: miEAA, miRPathDB GO Biological process mature

microRNAs (2):
- hsa-miR-199b-5p
- hsa-miR-9-5p
